GO term: hydrolase activity, acting on carbon-nitrogen (but not peptide) bonds, in cyclic amides
Species: Escherichia coli K-12
Database: Gene Ontology annotations
Description: Catalysis of the hydrolysis of any non-peptide carbon-nitrogen bond in a cyclic amide.
Identifier: GO:0016812
Parent terms: is a hydrolase activity, acting on carbon-nitrogen (but not peptide) bonds
Child terms with annotated genes: allantoinase activity (1); dihydroorotase activity (1); beta-lactamase activity (3); 5-oxoprolinase (ATP-hydrolyzing) activity (3); hydroxyisourate hydrolase activity (1)
Aspect: molecular function
Evidence codes: IBA biological aspect of ancestor; IDA direct assay; IEA electronic annotation

Genes annotated directly (2):
- hyuA (phenylhydantoinase): enables, IDA PMID:11092864; IEA; IBA
- pyrC (dihydroorotase): enables, IEA

Further genes annotated to more specific terms (8):
hiuH, dacA, pxpA, ampC, pxpC, pxpB, dacD, allB
